Gene set: PMC5342529-oncotarget-07-69991-s002.xlsx-工作表1-AHCTF1 AHCTF1
Species: Homo sapiens
Database: Enrichr library Rummagene transcription factors
Study: PMC5342529
Set type: gene sets mined from supplementary tables of open-access papers
Resource: https://rummagene.com/

Genes (450):
ABCC3, ABHD4, ACAD8, ADAM8, ADAMTS6, AEN, AHCTF1, AHR, AIMP1, ANKFY1, ANKHD1, ANKHD1-EIF4EBP3, ANKRD22, ANKZF1, ANTXR1, AP3B1, AR, ARAP1, ARHGEF10L, ARHGEF6, ASCC3, ASPM, ASXL1, ATF3, ATOSA,
ATP13A5, AURKA, BAZ2B, BBX, BCL3, BCL6, BIRC5, BMP2, BOC, BORA, BRCA1, BRD7, BST1, BTF3, BUB1, C1QTNF5, CA12, CA3, CALCRL, CALML4, CAPRIN1, CASP2, CATSPER1, CBR4, CC2D2A,
CCDC146, CCDC150, CCDC80, CCDC9B, CCL18, CCL2, CCL3, CCL3L1, CCL3L3, CCNB1, CD163, CD276, CD72, CD82, CDC23, CDCA2, CDCA4, CDCA5, CDCA8, CDK2, CDYL, CENPA, CENPM, CENPN, CENPO,
CENPU, CEP135, CEP55, CFP, CHD9, CHEK1, CKAP2L, CKS1B, CKS2, CNOT6, COL1A1, COL6A1, COL6A2, COL8A1, CPM, CPS1, CREB5, CSNK1A1, CTBP2, CTDSP1, CTSC, CTSL, CTSV, DARS1, DDR1,
DDX39A, DDX46, DIAPH3, DIMT1, DISP1, DLG5, DNMT3B, DRAXIN, E2F7, EBF1, EEF1A1, EEF1A1P5, EEF1D, EFNA1, EIF2A, EIF3E, EN1, ENKD1, ERCC6L, ERCC8, ERMARD, ETNK1, EXOSC8, F2R, FAABTP,
FAIM, FAM114A1, FANCA, FANCI, FBLIM1, FBXO30, FKBP15, FMNL3, FPR2, FPR3, FUBP3, FZD5, GAB1, GABPB1, GAS2L3, GINS1, GINS4, GJC1, GSC, GTSE1, H1-5, H2AC18, H2AC19, H2AC20, H2AC21,
H2AC25, H2AC4, H2AC7, H2AC8, H2BC11, H2BC13, H2BC26, H2BC5, H3-3A, H3-5, H3C13, H3C14, H3C15, HASPIN, HAT1, HBP1, HDAC4, HMG20B, HMOX1, HNMT, HNRNPA1, HNRNPA1L2, HNRNPA1L3, HNRNPC, HNRNPCL1,
HNRNPCL2, HNRNPCL4, HOXA3, HOXB2, HOXC10, HOXC13, HOXC9, HOXD10, HROB, ICAM1, ID4, IER2, IFI30, IFI44L, IFIT3, IGF2BP2, IGFBP2, IGLL1, IGLL5, IKBIP, IKBKB, IL17RD, IMPDH2, INPP5B, INPPL1,
INTS12, INVS, IRF2BP2, ISG20, ITGB8, IVNS1ABP, JADE1, JAK1, JAM3, JAML, JMJD1C, KCTD10, KCTD18, KCTD20, KCTD3, KIF14, KIF20A, KIF23, KIF4A, KIF4B, KPNA2, KRCC1, LARP7, LFNG, LILRA1,
LILRA2, LILRA3, LILRA4, LILRA6, LILRB1, LILRB2, LILRB5, LIPT1, LITAF, LIX1L, LLPH, LMNB2, LRATD2, LTBP3, LYZ, M6PR, MAGOHB, MALT1, MAP3K20, MARVELD3, MASTL, MCAM, MCCC2, MCM4, MFAP3,
MFRP, MIF4GD, MIS18A, MKI67, MKLN1, MMP19, MND1, MPHOSPH9, MRGBP, MSR1, MTFR1, MTHFD2, MTM1, MYBL1, MYO9B, N4BP2L2, NAE1, NANP, NCAPG, NDC1, NDC80, NEDD4, NEDD9, NEK1, NEK2,
NIN, NIPBL, NMB, NOL10, NOTCH2, NPM1, NR3C1, NRM, NRP1, OFD1, OGFRL1, ORC1, ORC6, OSGEPL1, PABPC1, PABPC3, PAG1, PAICS, PAN3, PARD3, PARD3B, PARPBP, PAX3, PAXBP1, PCDH7,
PDE3A, PDE7A, PDIA5, PDLIM5, PGAP1, PGF, PGM3, PHF8, PHKB, PHTF1, PHTF2, PIF1, PIGL, PIK3CA, PIK3R3, PIM1, PLAC8, PLAT, PLAUR, PLBD1, PLK1, PMS1, PNISR, PNPT1, POLH,
POLR2D, POLR3E, PPFIA1, PRC1, PRKD3, PRKX, PRKY, PRR14, PTN, PTPRF, PTTG1, PTTG1IP, PTTG2, PTTG3P, PYROXD1, QRSL1, RAB42, RACGAP1, RAD54B, RAD54L, RAF1, RBL2, RCOR3, RECK, RHNO1,
RNF180, RO60, RPF1, RPS15A, RPS19, RRM2, S100A9, SAA1, SAA2, SBF2, SCYL2, SDC1, SELL, SERPINA5, SGO2, SHCBP1, SLC12A4, SLC25A13, SLC30A7, SLC44A1, SLC7A6OS, SNCAIP, SNRNP70, SNX18, SNX7,
SOCS3, SOX2, SP110, SPAG5, SPAG9, SPATA9, SPG11, SRP72, STAG2, STARD9, STK17B, STON1, STON1-GTF2A1L, STX2, SUSD2, SYTL4, SZT2, TACC3, TASOR, TBC1D31, TBCK, TCF12, TCF7, TDG, TDP1,
TEAD1, TET2, TIGIT, TIMELESS, TK1, TLR8, TMEM106B, TMEM165, TMEM45A, TMPO, TNFAIP6, TNFAIP8, TOR1AIP1, TPR, TRAF3IP2, TRIM24, TSPAN6, TSR1, TTC28, TTC32, TUBA1C, TUBB6, TWSG1, TXNIP, TYMS,
UAP1L1, UBA7, UBE2C, UNC5CL, USP3, USP36, UTP20, VEGFA, VEPH1, VPS13B, VWA1, WASF2, WDR49, WDR5B, WDR62, WDR81, XRN1, YIF1A, ZBED3, ZBTB20, ZNF22, ZNF446, ZNF507, ZNF518A, ZNF692
